Organism: Homo sapiens
Source: Harmonizome dataset HuGE Navigator Gene-Phenotype Associations
Set type: phenotype
Association: gene-phenotype associations by automated GWAS curation
Measurement: genetic association by text-mining

Genes (13):
IL1A, IL1B, COL9A2, HAPLN1, GCH1, ACAN, VDR, TIMP1, COL10A1, CILP, COMT, HTRA1, IL1RN

Set: Intervertebral Disk Degeneration
